Transcription factor: ZIC5 (Zic family zinc finger 5)
Species: Homo sapiens
Database: ChEA3 tissue library, liver
Content: genes co-expressed with the factor in samples of this tissue

Co-expressed genes (300):
POU3F2, FOXB2, NOVA2, SKOR2, POU3F3, ZFHX3, SP8, STUM, FEZF2, HMGB3, TAS2R41, RP11-424I3.1, RPL18AP14, TSPAN7, RP11-703P11.1, FOXF2, KRT19P4, HS3ST4, ANKRD30BL, CR848007.5, NPAS3, OR13C4, CPEB2, OR13C1P, RP3-377O6.2,
GSG1L, RP4-808O4.2, CXXC4, TUBBP10, NPM1P11, HIGD1AP6, ELOA3DP, RNFT1P2, REPS2, NMNAT1P1, HOXC12, MEX3D, BRWD1P2, CTD-2265D6.2, EXOC3, NKX2-3, RP11-118B18.3, ERVW-1, RP11-459O16.7, AC104772.1, NCAM2, PPP1R11P2, RP11-312P21.2, RP11-427P5.2, RP11-404G16.2,
RP11-511B23.4, ANKRD20A7P, RP4-631H13.5, TRAJ58, CH17-472G23.4, AC006994.1, RPL7AP15, RTTN, CUL3, CTD-2553L13.7, TSHR, HNRNPA1P29, OR13C3, MRPL57P6, AC006499.1, PPP1R14BP5, AC009541.1, RASGEF1C, RP3-419C19.2, CR769776.3, GPM6BP1, GPM6BP2, VTA1P2, RP11-268G12.2, OR13C9,
RP1-92C4.1, RP11-496B10.1, AL133247.3, CHCHD2P5, GAPDHP16, ADRA1A, AC104651.3, RP11-275N1.3, PTPRS, NKAIN3, RP11-407P18.1, MTND4P19, MAP1LC3BP1, SNX18P5, THUMPD3P1, RP11-272L13.2, RP1-209B9.2, SNRPCP15, PTPN2P2, PKP4P1, RPSAP72, AC006499.4, ONECUT2, THAP12P7, MTCYBP23,
C11orf42, SHOC1, ZIC2, RP11-214O14.1, TYRO3P, SERBP1P6, RP11-472F19.1, MEGF11, RP11-299A16.1, NDUFA8P1, DLX4, IGSF5, CTD-3116E22.6, GCNT1P3, CCNB1IP1P1, SNRNP200, FHIP1A, RP11-925D8.1, OR10AC1, CTD-2197M16.1, RP11-317M22.1, POLR2CP1, INVS, RP11-420B22.2, YBX1P3,
CALHM3, SLCO1B7, FOXE1, PPP1R26, HOXC13, QRSL1P1, PRICKLE3, TEX36, PKN3, ARL2BPP8, RP11-452J6.2, NEK10, IGFL1P1, EIF1P4, SH3GL2, LLNLF-18A12.1, RP11-183E9.2, FNDC9, TRIP13, BEGAIN, AC002127.2, PALM2AKAP2, FOXL2, HCN2, SBK3,
KRT17P8, SLC7A5, SPATA31G1, HUWE1, RP11-702L6.1, HMX3, LPA, EEF1A2, FOXN1, HOXC11, SF3A3P1, TENM2, LRRTM3, EFCAB3, PHLDB2, JPH3, KIF26A, POU5F1P5, TAS2R3, SIK3, RP11-925D8.3, ST8SIA3, KIAA1549, RAET1K, ICE1,
CTD-2266L18.1, GBX2, CCN5, TAF4, PSD3, HOXC9, FOXM1, SMIM45, RP11-403E24.1, RP1-95L4.2, FBXL16, AC096949.1, EIF5A2P1, B4GALNT2, KLF15, FNIP2, TRABD2A, NUP160, RPL12P36, HMGB3P21, DNAJC19P1, MYO10, EGFR, WNT10B, CDC6,
TKT, RP11-373N22.4, FABP5P15, FOLR1, CCT5, FAM81A, LRFN4, AP001187.11, INCENP, RPL17P25, NPHP3-ACAD11, PDE4DIP, TCOF1, ATP8A2P2, SOX5, OSBPL10, PRRC2B, PGAM1P4, AC016717.1, MCIDAS, DMRTA2, CTC-295J13.3, OR51B4, CEP72, CTC-287O8.1,
KCNJ18, PGAP1, TNFSF9, PRPF8, OR4F16, OR4F29, TMCC1P1, SPINK13, LMTK2, PODXL2, DUTP1, RP11-673D15.9, POLA1, RTKN2, NHS, SPMAP2, CTD-2024I7.1, PPP1R11P1, MCM2, GLP2R, FOXL2NB, HMGB3P9, SMC1A, KHSRP, AC022819.1,
LLNLR-271C9.1, GCN1, RP11-959F10.6, CDK16, NCOR2, UHRF1, MYBL2, SET, RP1-145M24.1, RNF182, CCDC166, CIZ1, OR2Z1, TRPM7, CEP55, PIK3C2G, ANLN, LAP3P1, EHMT1, PASD1, NCAPD2, TEAD1, CICP3, RP11-688H10.1, RPL18AP2,
ART1, COX6B1P4, LRP8, CLPTM1L, NYAP2, STIP1, ACNATP, SART3, DLL3, COBL, NUP188, HOXC10, C5orf34, JADE2, RP11-297K7.1, RP11-439E19.6, FTSJ1, RYKP1, CAD, KCNT2, KCNQ2, CRTC3, NSUN2, RBM12B, LY6K
